Organism: Sus scrofa
Source: Gene Ontology annotations
Aspect: biological process
Evidence codes: IBA biological aspect of ancestor; IEA electronic annotation

Genes annotated directly (1):
- GPATCH3 (G-patch domain containing 3): involved in, IEA; IBA

Genes annotated directly: involved in, IEA (21):
XAF1, DDX56, RNF125, NPLOC4, DHX58, CTPS1, PPHLN1, ILRUN, IFT54, TYROBP, KLHL22, TASOR2, TRIM27, BANF1, SIGLEC1, HAVCR2, RBX1, PTPN11, CUL3, MPHOSPH8, ATG5

Further genes annotated to more specific terms (6):
- CACTIN (cactin, spliceosome C complex subunit)
- REL (REL proto-oncogene, NF-kB subunit)
- MORC3 (MORC family CW-type zinc finger 3)
- RELB (RELB proto-oncogene, NF-kB subunit)
- PPM1B (protein phosphatase, Mg2+/Mn2+ dependent 1B)
- TRAIP (TRAF interacting protein)

GO term: negative regulation of type I interferon production
Any process that stops, prevents, or reduces the frequency, rate, or extent of type I interferon production. Type I interferons include the interferon-alpha, beta, delta, episilon, zeta, kappa, tau, and omega gene families.
Identifier: GO:0032480
Synonyms: down regulation of type I interferon production; down-regulation of type I interferon production; downregulation of type I interferon production; negative regulation of type I IFN production
Parent terms: is a negative regulation of cytokine production; is a regulation of type I interferon production
Regulates: negatively regulates type I interferon production
Child terms with annotated genes: negative regulation of interferon-alpha production (1); negative regulation of interferon-beta production (6)
